NRIP3 (Homo sapiens): relations recorded in curated interaction databases

NRIP3 interacts with C14orf119 (IntAct/BioGRID) [PMID 32296183]; CDC37 (IntAct/BioGRID) [PMID 32296183]; CFTR (IntAct/BioGRID) [PMID 17110338, 35156780]; DDI1 (IntAct/BioGRID) [PMID 26186194, 28514442, 32839439, 33961781]; DDI2 (IntAct/BioGRID) [PMID 28514442, 33961781]; EFHC1 (IntAct/BioGRID) [PMID 32296183]; ELAVL1 (BioGRID) [PMID 19322201]; KASH5 (IntAct/BioGRID) [PMID 25416956, 32296183]; NUTF2 (IntAct/BioGRID) [PMID 32296183]; PSMG1 (BioGRID) [PMID 33961781]; PSMG2 (IntAct/BioGRID) [PMID 28514442, 33961781]; TRIM25 (BioGRID) [PMID 29117863]; UBL5 (IntAct/BioGRID) [PMID 32296183].